Gene list: dendrite morphogenesis
Species: Homo sapiens
Database: Harmonizome dataset GO Biological Process Annotations 2015
Description: The process in which the anatomical structures of a dendrite are generated and organized. A dendrite is a freely branching protoplasmic process of a nerve cell. (Gene Ontology, GO_0048813)
Link: http://amigo.geneontology.org/amigo/term/GO:0048813
Set type: biological process

Genes (37):
CTNNA2, SLC11A2, DCDC2, SDC2, MAP6, HPRT1, DVL1, MAPK8IP2, PICALM, CACNA1F, TMEM106B, ITGB1, DACT1, ROCK2, MAP6D1, RBFOX2, MAP2, PREX2, KIDINS220, ABL2, KLF7, ATP7A, SEMA3A, CDK5, MEF2A,
SLITRK5, FARP1, CACNA1A, DCX, RAC1, LRP4, MINK1, BTBD3, FYN, DCLK1, CELSR2, DSCAM
